Gene list: GOBP_PEPTIDYL_LYSINE_ACETYLATION
Species: Mus musculus
Database: MSigDB 2026.2.Mm, GO biological process
Description: peptidyl-lysine acetylation
Exact source: GO:0018394

Members (30):
Atat1, Bag6, Bloc1s1, Crebbp, Dip2a, Dip2b, Ep300, Esco1, Hdac2, Hint2, Kat2a, Kat2b, Kat5, Kat7, Kif3a, Klf15, Nat8, Nat8f1, Nat8f2, Nat8f4, Nat8f5, Nfe2, Pml, Por, Shh,
Sirt1, Sirt3, Slc39a13, Smc5, Smo
